microRNA set: positive regulation of adenosine receptor signaling pathway (GO:0060168)
Species: Homo sapiens
Database: miEAA, GO Annotations indirect mature

microRNAs (26):
hsa-let-7b-5p, hsa-miR-320a-3p, hsa-miR-320b, hsa-miR-320c, hsa-miR-320d, hsa-miR-320e, hsa-miR-3672, hsa-miR-3926, hsa-miR-3973, hsa-miR-4429, hsa-miR-4524a-3p, hsa-miR-4524b-3p, hsa-miR-4731-5p, hsa-miR-5197-5p, hsa-miR-539-5p, hsa-miR-548l, hsa-miR-548s, hsa-miR-637, hsa-miR-6751-5p, hsa-miR-6752-5p, hsa-miR-6803-5p, hsa-miR-6835-5p, hsa-miR-6842-5p, hsa-miR-6864-3p, hsa-miR-6881-5p,
hsa-miR-7110-5p
